# melanin-concentrating hormone activity

Organism: Mus musculus
Source: Gene Ontology annotations
Aspect: molecular function
Evidence codes: IEA electronic annotation; ISO sequence orthology; NAS non-traceable author statement

The action characteristic of melanin-concentrating hormone, a cyclic peptide hormone that, upon receptor binding, induces melanin aggregation in melanocytes, and is also involved in regulating food intake and energy balance in mammals.

Genes annotated directly (1):
- Pmch (pro-melanin-concentrating hormone): enables, NAS PMID:11867747; IEA; ISO

Identifier: GO:0030354
Parent terms: is a hormone activity
